Organism: Homo sapiens
Source: Rat Genome Database disease ontology annotations
Evidence codes: IEP expression pattern; ISO sequence orthology

Genes annotated directly (3):
- CD274 (CD274 molecule): ISO PMID:25907244
- IGF2 (insulin like growth factor 2): IEP PMID:12927688
- PDCD1 (programmed cell death 1): ISO PMID:25907244

Further genes annotated to more specific terms (4):
HLA-DQB1, TIMD4, HLA-DRB1, TLR2

Disease: Hepatic Echinococcosis
Liver disease caused by infections with parasitic tapeworms of the genus ECHINOCOCCUS, such as Echinococcus granulosus or Echinococcus multilocularis. Ingested Echinococcus ova burrow into the intestinal mucosa. The larval migration to the liver via the PORTAL VEIN leads to watery vesicles (HYDATID CYST).
Identifier: DOID:9006925
Synonyms: echinococcosis of liver; Hepatic Echinococcoses; Hepatic Hydatid Cyst; Hepatic Hydatid Cysts; Hepatic Hydatidosis; liver echinococcus
Parent terms: is a echinococcosis; is a Parasitic Liver Diseases
Child terms with annotated genes: alveolar echinococcosis (5)
